Organism: Homo sapiens
Source: Enrichr library Rummagene signatures
Set type: gene sets mined from supplementary tables of open-access papers
Resource: https://rummagene.com/

Labelled up (39):
AREG, ARX, CBFA2T2, CEACAM16, CEBPA, CHD4, CHRNA9, DMD, EFNA5, FEV, FOS, FOXG1, GRIN1, HS6ST1, HVCN1, KCNE3, KCNIP3, KCNK9, KLB, KLF9, KMT2C, MAP3K8, MTOR, MYSM1, NCOR2,
NDRG1, NR1I2, PHB2, RASSF1, RPE65, SMYD1, SULT1E1, SUMO2, TARBP2, TRAF2, TRAF3, UBE2I, UGDH, UPF1

Gene set: PMC9910458-pnas.2213099120.sd04.xlsx-UP-1-Significant Upstream Regulators And Their Targeted Genes
Study: PMC9910458
